CTD Gene-Disease Associations
Organism: Homo sapiens
Source: Harmonizome
Disease-gene interactions from manually curated literature

## Hypergammaglobulinemia
An increased level of gamma globulin (immunoglobulin) in the blood. (Human Phenotype Ontology, HP_0010702)
Genes: B2M

## Spastic paraplegia 23
Genes: DSTYK

## Alternating hemiplegia of childhood
A hemiplegia characterized by recurrent episodes of temporary weakness or complete paralysis on one or both sides of the body. (Human Disease Ontology, DOID_0050635)
Genes: ATP1A3, ATP1A2

## Retinopathy of Prematurity
Genes: AGT

## Gambling
An activity distinguished primarily by an element of risk in trying to obtain a desired goal, e.g., playing a game of chance for money. (Experimental Factor Ontology, EFO_0004699)
Genes: DRD3

## Retinitis Pigmentosa 10
Genes: IMPDH1

## FIBROMATOSIS, GINGIVAL, 1
Genes: SOS1, GINGF2

## Influenza in Birds
Genes: MX1

## Spinocerebellar Ataxia 15
Genes: ITPR1

## Rapp-Hodgkin syndrome
An autosomal dominant disease characterized by abnormal development of ectodermal tissues including the skin, hair, nails, teeth and sweat glands and anhidrotic ectodermal dysplasia with cleft lip/palate. (Human Disease Ontology, DOID_0060330)
Genes: TP63

## Mosaic variegated aneuploidy syndrome
Mosaic variegated aneuploidy (MVA) syndrome is a chromosomal anomaly characterized by multiple mosaic aneuploidies that leads to a variety of phenotypic abnormalities and cancer predisposition. (Orphanet Rare Disease Ontology, Orphanet_1052)
Genes: CEP57, BUB1B

## Clubfoot
OMIM mapping confirmed by DO. [SN]. (Human Disease Ontology, DOID_11836)
Genes: LMX1B, PITX1, MTHFR

## Alopecia, Androgenetic, 3
Genes: LINC01432, AGA3

## Fundus Albipunctatus
A fundus dystrophy that is characterized by discrete uniform white dots over the entire fundus with greatest density in the midperiphery and no macular involvement. (Human Disease Ontology, DOID_11105)
Genes: PRPH2, RHO, RLBP1, RDH5

## Absence of Tibia
Tibial hemimelia is a rare congenital anomaly characterized by deficiency of the tibia with a relatively intact fibula. (Orphanet Rare Disease Ontology, Orphanet_93322)
Genes: THMA

## Poikiloderma with Neutropenia
Genes: USB1

## Narcolepsy 1
Genes: HCRT, LINC00163, NRCLP2

## Hypertrichosis
Genes: SLC29A3, SERPINC1, F2, REN, PRL

## Noonan syndrome 3
Genes: KRAS

## Ichthyosis prematurity syndrome
Genes: SLC27A4

## POLYDACTYLY, PREAXIAL II
Genes: SHH, LMBR1

## SPONDYLOCOSTAL DYSOSTOSIS 5
Genes: GDF6

## Diaphragmatic Hernia 2
Genes: DIH2

## Gonadal Dysgenesis, 46,XX
Genes: NR5A1

## MICROPHTHALMIA, ISOLATED 5
Genes: MFRP

## Dandy-Walker Syndrome
OMIM mapping confirmed by DO. [SN]. (Human Disease Ontology, DOID_2785)
Genes: DWS, FOXC1

## Starvation
Genes: TDO2

## Spinocerebellar ataxia 30
Genes: SCA30

## Parkinsonism-Dystonia, Infantile
Genes: SLC6A3

## Prune Belly Syndrome
Genes: CHRM3

